microRNA set: EPPIN
Species: Homo sapiens
Database: miEAA, miRTarBase mature

microRNAs (12):
hsa-miR-130b-5p, hsa-miR-141-5p, hsa-miR-26b-5p, hsa-miR-3183, hsa-miR-452-3p, hsa-miR-4723-3p, hsa-miR-4753-3p, hsa-miR-6769b-3p, hsa-miR-6780a-3p, hsa-miR-6793-3p, hsa-miR-6881-3p, hsa-miR-7111-3p
